# developmental and epileptic encephalopathy 85

Organism: Rattus norvegicus
Source: Rat Genome Database disease ontology annotations
Evidence codes: ISO sequence orthology

A developmental and epileptic encephalopathy characterized by onset of severe refractory seizures in the first year of life, global developmental delay with impaired intellectual development and poor or absent speech, and dysmorphic facial features that has material basis in heterozygous mutation in the SMC1A gene on chromosome Xp11.

Genes annotated directly (1):
- Smc1a (structural maintenance of chromosomes 1A): ISO from OMIM; ISO from ClinVar PMID:17273969

Identifier: DOID:0070380
Synonyms: DEE85; developmental and epileptic encephalopathy-85 with or without midline brain defects; early infantile epileptic encephalopathy 85; early infantile epileptic encephalopathy 85, with or without midline brain defects; EIEE85
Parent terms: is a early infantile epileptic encephalopathy; is a X-linked dominant disease; is a developmental and epileptic encephalopathy
